Gene set: utricle
Species: Homo sapiens
Database: Harmonizome dataset TISSUES Text-mining Tissue Protein Expression Evidence Scores
Description: The part of the membranous labyrinth of the inner ear into which the semicircular canals open. (BRENDA Tissue and Enzyme Source Ontology, BTO_0001807)
Set type: tissue
Association: protein-tissue associations from automated text-mining of biomedical literature
Measurement: association by text-mining

Genes (182):
ATOH1 HHLA1 TECTB MYO7A OSCAR PRDM7 OTOP1 OTOP3 OTOP2 NOX3 SLC26A4 POU4F3 HES5 HMG20B PAX2 BLOC1S6 DLX5 MYH15 PTPRQ OTX1 OTOS AQP6 PLS1 CLIC5 BMP4
USH1C OTOF HMX2 LFNG CHST15 CALB2 CDH23 MAP3K9 CRIP2 HMX3 PRICKLE2 CYS1 FGF10 IGLL5 HMX1 USH1G MBNL2 BARHL1 GBX2 MYO6 SLC44A2 ATP2B2 PTPRR ABR MYO15A
AGAP2 KRT17 EPHA6 ITGA8 SAT1 WDR1 SLC4A11 HES7 GATA3 BDNF PYCR1 GFI1 NPTXR DSC1 FGF8 MYO1C JAG1 MAP3K13 SIX1 KCNQ4 KLK3 MIR183 TSPAN16 ALDH1A3 MAPK8
NOXO1 PCDH15 NGFR CASP14 FGF20 KCNK4 HPCA COCH DLX6 CALB1 ESRRB KCNK10 OTX2 KCNAB1 FZD6 MSX1 SMO HDAC2 NOTCH1 DNAH8 DDO RDX VANGL2 CALM3 CALM2
CALM1 CYBA ESPN SHB ASIC2 POU3F4 AQP4 FOXF1 MAP3K12 HSF1 MAP3K11 EPHA5 LMX1A EPHB1 EFNA2 NTF3 SCN8A ELF3 PVALB EPHA7 ALDH1A2 FGA AMHR2 ARAF FLG
SNAI2 MECOM KCNK2 HOXB1 AQP7 KLF10 NTF4 PSAP ADCY9 GJB6 ACP3 SLC17A8 SNAI1 HSPA4 CLEC2A DSC3 ID4 CHRNA9 POLDIP3 ASIC1 CRLF1 AGPS P2RY6 GALP SLC12A1
FGF3 KCNJ3 FGF19 NPPA CUBN CASP3 DLL1 TECTA NCOR1 PROK2 NEUROG1 KCNE1 CDH1 UBC H2AX PTCH1 RARG EFNB1 MNX1 RPS27A TRPV5 MYC TMPRSS15 HCN2 FGFR2
CDKN1B TRPV6 PGC HCN1 ACHE ZEB2 UBB
